peptic esophagitis
Homo sapiens, Rat Genome Database disease ontology annotations

INFLAMMATION of the ESOPHAGUS that is caused by the reflux of GASTRIC JUICE with contents of the STOMACH and DUODENUM.

Identifier: DOID:13976
Synonyms: Peptic Esophagitides; peptic reflux disease; Reflux Esophagitides; Reflux Esophagitis; reflux oesophagitis
Parent terms: is a esophagitis; is a peptic ulcer disease
Child terms with annotated genes: Esophageal Ulcer (1)
Evidence codes: EXP inferred from experiment; IAGP association of genotype and phenotype; ISO sequence orthology

Genes annotated directly (16):
- BMP4 (bone morphogenetic protein 4): ISO PMID:17570215
- CCL5 (C-C motif chemokine ligand 5): ISO PMID:18222984
- CLDN3 (claudin 3): ISO PMID:21373849
- CLDN4 (claudin 4): ISO PMID:16143882
- CXCL8 (C-X-C motif chemokine ligand 8): EXP from CTD PMID:18193101
- EGFR (epidermal growth factor receptor): ISO PMID:11966524
- F11R (F11 receptor): treatment, ISO PMID:19478094
- IL13 (interleukin 13): ISO PMID:18222984
- IL5 (interleukin 5): ISO PMID:18222984
- MIR223 (microRNA 223): ISO PMID:28757556
- MIR29A (microRNA 29a): ISO PMID:28757556
- PSMB9 (proteasome 20S subunit beta 9): ISO PMID:23942904
- PTGES (prostaglandin E synthase): ISO PMID:16210398
- TJP1 (tight junction protein 1): ISO PMID:19653339
- TNF (tumor necrosis factor): ISO PMID:15942680
- VDR (vitamin D receptor): susceptibility, IAGP PMID:25910066

Further genes annotated to more specific terms (1):
- PTGER2 (prostaglandin E receptor 2)
